HP_ABNORMAL_MYELINATION
Homo sapiens, MSigDB 2026.2.Hs, Human Phenotype Ontology

Abnormal myelination. Any anomaly in the process by which myelin sheaths are formed and maintained around neurons. [https://orcid.org/0000-0002-0736-9199, MP:0000920]

Exact source: HP:0012447

Members (687):
AARS1, ABAT, ABCA1, ABCD1, ABHD12, ACBD5, ACER3, ACO2, ACOX1, ACTL6B, ACY1, ADAMTSL1, ADAR, ADARB1, ADAT3, ADCY6, ADGRG1, ADSL, AFG2A, AFG3L2, AHCY, AHDC1, AIFM1, AIMP1, AIMP2,
ALDH3A2, ALDH5A1, ALDH6A1, ALDH7A1, ALG11, ALG12, ALG13, ALG14, ALG2, ALG8, ALG9, ALS2, AP3B2, AP3D1, APTX, ARF1, ARHGAP19, ARHGEF10, ARID1B, ARNT2, ARSA, ARX, ASH1L, ASNS, ASPA,
ASXL1, ATP11A, ATP13A2, ATP1A2, ATP1A3, ATP6AP2, ATP6V1A, ATP7B, ATP9A, ATXN2, ATXN7L3, BAG3, BAIAP2, BCAP31, BCAS3, BCS1L, BMP4, BOLA3, BORCS5, BORCS8, BRAT1, BUD13, C18orf32, C1R, C1S,
C2CD3, C2orf69, CACNA1A, CACNA1B, CACNA1E, CACNA1I, CACNA2D1, CARS1, CASK, CCT3, CDC40, CDK19, CDKL5, CELF2, CHAMP1, CHASERR, CHKA, CILK1, CLCN3, CLCN4, CLCN7, CLDN11, CLP1, CLPB, CLTC,
CLTCL1, CNKSR2, CNOT3, CNTNAP1, COA7, COA8, COG3, COG5, COG7, COPB2, COQ7, COX14, COX6A1, COX6B1, COX7B, CREBBP, CRELD1, CSF1R, CTC1, CTDP1, CTNNB1, CTSK, CUL3, CYB5A, CYB5R3,
CYFIP2, CYP27A1, D2HGDH, DAG1, DALRD3, DARS1, DARS2, DBR1, DCAF8, DCX, DDOST, DDX6, DEGS1, DEPDC5, DHDDS, DHFR, DHH, DHX16, DHX30, DHX37, DMXL2, DNAJC3, DNM1, DNM1L, DNM2,
DNMT1, DOHH, DPAGT1, DPM1, DST, DYRK1A, EARS2, EDNRB, EEF1A2, EGR2, EIF2AK2, EIF2B1, ELFN1, ELOVL1, ELOVL4, ELP1, EP300, EPRS1, ERCC1, ERCC2, ERCC3, ERCC4, ERCC5, ERCC6, ERCC8,
ERLIN1, ESAM, EXOC2, EXOC8, EXOSC1, EXOSC2, EXOSC5, EZH2, FA2H, FAM177A1, FANCB, FANCL, FAR1, FBP2, FBXL4, FBXO28, FCSK, FDXR, FGD4, FGF12, FH, FIG4, FLCN, FLRT1, FLVCR1,
FOCAD, FOXG1, FOXP1, FOXRED1, FRMD5, FRMPD4, FUCA1, FUS, FZR1, GAA, GABBR2, GABRA2, GABRA5, GABRB2, GABRG2, GALC, GAN, GATAD2B, GBF1, GCDH, GDAP1, GEMIN4, GET4, GFAP, GFM1,
GJB1, GJC2, GLRX5, GLS, GLUL, GLYCTK, GMNN, GNAO1, GNB1, GNB2, GNB4, GNE, GOLGA2, GPT2, GRIK2, GRIN1, GRIN2A, GRIN2D, GRM7, GTF2E2, GTF2H5, GTPBP1, GTPBP2, GTPBP3, H4C5,
HACE1, HARS1, HCFC1, HCN1, HEXB, HIKESHI, HIVEP2, HK1, HLA-DQB1, HLA-DRB1, HMBS, HNRNPC, HNRNPU, HS2ST1, HSD17B4, HSPB8, HSPD1, HTRA1, HYCC1, IARS2, IBA57, IDH1, IDH2, IDUA, IER3IP1,
IFIH1, IFT56, INF2, INPP4A, INSR, INTS11, INTU, IREB2, ISCA1, ISCA2, ITGAV, ITPA, ITPR3, JKAMP, JPH1, KARS1, KCNA1, KCNA2, KCNB1, KCNC2, KCNH5, KCNJ10, KCNN2, KCNQ2, KCNT1,
KDM1A, KDM2B, KDM6B, KIDINS220, KIF1A, KIF1B, KIF1C, KIF5A, KLC2, KMT2E, L2HGDH, LAMB1, LEMD2, LGI1, LIAS, LIG3, LIPT1, LIPT2, LITAF, LMNA, LMX1B, LRPPRC, LSM11, LSM7, MADD,
MAL, MAN2B1, MANBA, MARS1, MAT1A, MCCC1, MCOLN1, MDGA2, MDH2, MED16, MED17, MED27, MFN2, MLYCD, MMACHC, MMADHC, MME, MMUT, MOCS1, MOCS2, MOGS, MORC2, MPLKIP, MPV17, MPZ,
MRPL39, MRPS22, MSL2, MT-ATP6, MT-CO1, MT-CO2, MT-CO3, MT-ND1, MT-ND2, MT-ND3, MT-ND4, MT-ND5, MT-ND6, MT-TF, MT-TH, MT-TK, MT-TL1, MT-TQ, MT-TS1, MT-TS2, MT-TV, MT-TW, MTHFS, MTMR2, MTRFR,
MTRR, MTTP, NACC1, NADK2, NAE1, NARS1, NARS2, NAV3, NCDN, NDC1, NDRG1, NDUFA1, NDUFA11, NDUFA6, NDUFA9, NDUFAF1, NDUFAF2, NDUFAF3, NDUFAF4, NDUFAF5, NDUFAF8, NDUFB10, NDUFB11, NDUFB3, NDUFB9,
NDUFS1, NDUFS2, NDUFS3, NDUFS4, NDUFS6, NDUFS7, NDUFS8, NDUFV1, NDUFV2, NECAP1, NEDD4L, NEFL, NEUROD2, NFU1, NGF, NGLY1, NIPBL, NKX6-2, NMNAT1, NOP10, NOTCH2NLC, NOTCH3, NR2F1, NRCAM, NRROS,
NTRK1, NTRK2, NUBPL, NUP133, NUP188, NUS1, OCA2, PACS2, PAK1, PARS2, PC, PDGFRB, PDYN, PEX1, PEX10, PEX13, PEX16, PEX19, PEX7, PGAP1, PGAP2, PGAP3, PGM3, PHACTR1, PHGDH,
PI4KA, PIBF1, PIGA, PIGG, PIGL, PIGN, PIGO, PIGP, PIGQ, PIGS, PIGU, PIGV, PIGW, PIGY, PKDCC, PLAA, PLAAT3, PLCB1, PLEKHG2, PLEKHG5, PLP1, PLPBP, PMM2, PMP2, PMP22,
PNKP, PNPT1, POGZ, POLG, POLR1A, POLR1C, POLR2A, POLR3A, POLR3B, POU3F3, PPFIA3, PPFIBP1, PPIL1, PPP1R15B, PPP2CA, PPP2R1A, PPP2R5C, PPP3CA, PRF1, PRKDC, PRMT7, PRPS1, PRUNE1, PRX, PSAP,
PSAT1, PTBP1, PTPMT1, PTRH2, PURA, PYCR2, QARS1, RAB11B, RAB3GAP1, RAB3GAP2, RAB7A, RAI1, RAP1GDS1, RARS1, RBM8A, RBSN, REPS1, RERE, RETREG1, RFC1, RFX7, RHOBTB2, RMND1, RNASEH1, RNASEH2A,
RNASEH2B, RNASEH2C, RNASET2, RNF113A, RNF13, RNF168, RNF220, RNU2-2, RNU4-2, RNU7-1, RRM2B, SACS, SAMHD1, SATB2, SBF1, SBF2, SCN1A, SCN1B, SCN2A, SCN3A, SCN8A, SCN9A, SCO2, SDHB, SEL1L,
SELENOI, SEPSECS, SETD1A, SH3TC2, SHANK3, SHPK, SIGMAR1, SIK1, SIN3A, SLC12A5, SLC12A6, SLC13A5, SLC16A2, SLC19A1, SLC1A2, SLC1A4, SLC25A1, SLC25A12, SLC25A22, SLC2A1, SLC30A10, SLC32A1, SLC33A1, SLC35A2, SLC35B2,
SLC38A3, SLC6A1, SLC6A8, SMG9, SMPD1, SMPD4, SNAPIN, SNIP1, SNORD118, SORD, SOX10, SOX3, SP110, SPG11, SPOUT1, SPTAN1, SPTBN1, SPTBN4, SPTLC1, SPTLC2, STAMBP, STXBP1, SUMF1, SURF1, SYNE1,
SYNGAP1, SYNJ1, SYT1, SZT2, TAF13, TAF2, TAOK1, TARDBP, TARS1, TBC1D24, TBCD, TBCE, TDP1, TEFM, TFG, TGFB1, TIAM1, TIMM22, TIMMDC1, TKFC, TMEM106B, TMEM126B, TMEM147, TMEM163, TMEM240,
TMEM63A, TMEM63B, TMTC3, TNPO2, TNR, TPR, TRA2B, TRAK1, TRAPPC11, TRAPPC2L, TREM2, TREX1, TRIM2, TRIM8, TRMT10A, TRMT2B, TRMT5, TRNT1, TRRAP, TUBB4A, TUFM, TWNK, TXN2, TYMP, TYROBP,
UBA5, UBE3A, UBQLN2, UBTF, UFC1, UFSP2, UGDH, UGGT1, UNC13A, UPB1, VPS11, VPS13A, VPS33A, VRK1, WARS1, WARS2, WDR26, WDR83OS, WNK1, WSB2, WWOX, YARS1, YIF1B, YME1L1, YRDC,
YWHAG, YY1, ZC4H2, ZFR, ZFX, ZFYVE26, ZMIZ1, ZNF148, ZNF335, ZNF526, ZNF699, ZNHIT3
